# PMC3214144__F1

Organism: Homo sapiens
Source: Harmonizome dataset PFOCR Pathway Figure Associations 2024
Set type: pathway
Association: protein-pathway associations extracted from figures in published literature
Measurement: association by literature curation

HCMV promotes GBM pathogenesis (Pathway Figure Optical Character Recognition, )

Genes (8):
CCND1 CD4 FOXP3 GSK3B HIF1A MMP2 MMP9 PDGFRA

Study: PMC3214144
Link: https://pfocr.wikipathways.org/figures/PMC3214144__F1.html
